# cone-rod dystrophy 21

Organism: Drosophila melanogaster
Source: Alliance of Genome Resources disease annotations
Evidence codes: IEA electronic annotation

A cone-rod dystrophy that has material basis in homozygous or compound heterozygous mutation in the DRAM2 gene on chromosome 1p13.

Associated genes (1):
- CG4025 (uncharacterized protein): implicated via orthology, IEA based on DRAM2 (Hsa), Dram2 (Mmu)

Identifier: DOID:0081447
Synonyms: CORD21; DRAM2-RELATED DISORDER
Parent terms: is a cone-rod dystrophy; is a autosomal recessive disease
